Organism: Homo sapiens
Source: Harmonizome dataset DisGeNET Gene-Disease Associations
Set type: disease
Association: gene-disease associations curated from genetic association studies
Measurement: genetic association by data aggregation from genome-wide association and other genetic association studies

Genes (10):
CDH1, CTNND1, FLT4, FOXC2, HSPG2, PRR12, PUS1, TRAF7, TWIST2, YARS2

Set: Distichiasis
Double rows of eyelashes. (Human Phenotype Ontology, HP_0009743)
Link: https://www.disgenet.org/browser/0/1/0/C0423848
